Organism: Mus musculus
Source: Alliance of Genome Resources disease annotations
Evidence codes: IEA electronic annotation; TAS traceable author statement

Associated genes (3):
- Ncoa1 (nuclear receptor coactivator 1): implicated, TAS (Ncoa1<tm1Bwo>) PMID:10202153
- Thra: implicated, TAS (Thra<em1Ffla>) PMID:29205102; TAS (Thra<em2Ffla>) PMID:29205102
- Thrb: implicated, TAS (Thrb<tm2Few>) PMID:11274423; TAS (Thrb<tm1.1Syc>) PMID:15983791; TAS (Thrb<tm1.1Syc>) PMID:12382103; 5 more | implicated via orthology, IEA based on THRB (Hsa), thrb (Dre); IEA based on THRB (Hsa)

Disease: thyroid hormone resistance syndrome
An inherited autosomal recessive trait, characterized by peripheral resistance to THYROID HORMONES and the resulting elevation in serum levels of THYROXINE and TRIIODOTHYRONINE. This syndrome is caused by mutations of gene THRB encoding the THYROID HORMONE RECEPTORS BETA in target cells. HYPOTHYROIDISM in these patients is partly overcome by the increased thyroid hormone levels.
Identifier: DOID:11633
Synonyms: generalized resistance to thyroid hormone; generalized thyroid hormone resistance; GRTH; GTHR; Refetoff DeWind DeGroot syndrome; Refetoff syndrome
Parent terms: is a hypothyroidism; is a syndrome; is a hyperthyroxinemia
